Gene set: fumarate reductase complex
Species: Homo sapiens
Database: Harmonizome dataset COMPARTMENTS Text-mining Protein Localization Evidence Scores
Description: A membrane-bound flavoenzyme complex consisting of four subunits, A, B, C, and D. A and B comprise the membrane-extrinsic catalytic domain and C (InterPro:IPR003510; InterPro:IPR004224) and D (InterPro:IPR003418) link the catalytic centers to the electron-transport chain. This family consists of the 13 kDa hydrophobic subunit D. This component may be required to anchor the catalytic components of the fumarate reductase complex to the cytoplasmic membrane. Fumarate reductase couples the reduction of fumarate to succinate to the oxidation of quinol to quinone, in a reaction opposite to that catalyzed by the related complex II of the respiratory chain (succinate dehydrogenase-(ubiquinone)). (Gene Ontology, GO_0045283)
Set type: cellular component
Association: protein-cellular component associations from automated text-mining of biomedical literature
Measurement: association by text-mining

Genes (15):
SDHB, SDHD, SDHA, SDHC, SDHAF1, SDHAF2, GALK1, MPV17, EIF4G2, RASSF1, MMD, CARTPT, HTT, ESR2, CS
